Organism: Homo sapiens
Source: DSigDB
Evidence: PubChem bioassay activity

Targets (17):
- MDM4 (MDM4 regulator of p53): IC50_Mean 3.73 uM
- NFE2L2 (NFE2 like bZIP transcription factor 2): Potency 5.8048 uM; Potency 11.5821 uM
- CCR6 (C-C motif chemokine receptor 6)
- MDM2 (MDM2 proto-oncogene): IC50_Mean 3.73 uM
- SMAD3 (SMAD family member 3): Potency 1.2589 uM; Potency 6.3096 uM; Potency 8.1995 uM; Potency 12.9953 uM
- BAZ2B (bromodomain adjacent to zinc finger domain 2B): Potency 25.1189 uM
- RBBP8 (RB binding protein 8, endonuclease)
- DRD3 (dopamine receptor D3)
- SIX1 (SIX homeobox 1)
- OPRK1 (opioid receptor kappa 1): IC50 7.84 uM
- APLNR (apelin receptor)
- NOD1 (nucleotide binding oligomerization domain containing 1)
- NOD2 (nucleotide binding oligomerization domain containing 2)
- TDP1 (tyrosyl-DNA phosphodiesterase 1): Potency 0.7943 uM; Potency 1.9953 uM; Potency 2.5929 uM; Potency 3.2643 uM
- GMNN (geminin DNA replication inhibitor): Potency 12.9953 uM
- IL1B (interleukin 1 beta)
- GRK2 (G protein-coupled receptor kinase 2)

Compound: AC1LEORR
